Disease: Distal Arthrogryposis, with Impaired Proprioception and Touch
Species: Rattus norvegicus
Database: Rat Genome Database disease ontology annotations
Description: An autosomal recessive neurologic disorder characterized by loss of certain mechanosensation modalities resulting in ataxia, difficulty walking, dysmetria, and progressive skeletal contractures. (OMIM)
Identifier: DOID:9005963
Synonyms: DAIPT
Parent terms: is a distal arthrogryposis; is a Somatosensory Disorders
Evidence codes: ISO sequence orthology

Genes annotated directly (1):
- Piezo2 (piezo-type mechanosensitive ion channel component 2): ISO from OMIM; ISO from ClinVar PMID:1510371
